# mosaic SMO syndrome

Organism: Homo sapiens
Source: GenCC gene-disease validity submissions

Genes (1):
- SMO (smoothened, frizzled class receptor): definitive (autosomal dominant, ClinGen) PMID:12192414 PMID:15107405

Identifier: MONDO:1030005
